Organism: Rattus norvegicus
Source: Alliance of Genome Resources disease annotations
Evidence codes: IEA electronic annotation

Associated genes (1):
- Abhd12 (abhydrolase domain containing 12, lysophospholipase): implicated via orthology, IEA based on ABHD12 (Hsa), Abhd12 (Mmu), abhd12 (Dre)

Disease: PHARC syndrome
A syndrome that is characterized by polyneuropathy, hearing loss, cerebellar ataxia, retinitis pigmentosa and early-onset cataract.
Identifier: DOID:0080181
Synonyms: ABHD12-RELATED CONDITION; ABHD12-RELATED DISORDERS; PHARC; polyneuropathy, hearing loss, ataxia, retinitis pigmentosa, and cataract; polyneuropathy, hearing loss, ataxia, retinitis pigmentosa and cataract (PHARC); polyneyropathy, hearing loss, ataxia, retinitis pigmentosa, and cataract
Parent terms: is a autosomal recessive disease; is a retinitis pigmentosa; is a polyneuropathy; is a syndrome; is a cataract; is a Ataxia
